Organism: Xenopus laevis
Source: Gene Ontology annotations
Aspect: biological process
Evidence codes: IEA electronic annotation

Genes annotated directly (1):
- cad.L (carbamoyl-phosphate synthetase 2, aspartate transcarbamylase, and dihydroorotase L homeolog): acts upstream of or within, IEA

Further genes annotated to more specific terms (35):
umps.L, nme6.L, upp2.S, uck1.S, nme7.S, tpk1.L, nme9.L, ctps1.L, nme3.S, nme3.L, nme4.L, uckl1.L, dhodh.L, nme2.S, dut.S, nme6.S, ctps1.S, upp1.L, nme4.S, nme7.L, dtymk.S, tyms.L, uckl1b.S, cmpk2.S, nme5.L,
dut.L, cmpk2.L, ctps2.L, uck2.S, cps1.L, cmpk1.L, uck2.L, upp2.L, nme2.L, cmpk1.S

GO term: pyrimidine-containing compound biosynthetic process
The chemical reactions and pathways resulting in the formation of a pyrimidine-containing compound, i.e. any compound that contains pyrimidine or a formal derivative thereof.
Identifier: GO:0072528
Synonyms: pyrimidine and derivative biosynthetic process; pyrimidine-containing compound anabolism; pyrimidine-containing compound biosynthesis; pyrimidine-containing compound formation; pyrimidine-containing compound synthesis
Parent terms: is a biosynthetic process; is a pyrimidine-containing compound metabolic process
Child terms with annotated genes: pyrimidine nucleotide biosynthetic process (34); pyrimidine-containing compound salvage (8); pyrimidine nucleobase biosynthetic process (6); thiamine-containing compound biosynthetic process (1)
